Organism: Candidozyma auris
Source: Gene Ontology annotations
Aspect: biological process
Evidence codes: IEA electronic annotation

Genes annotated directly (3):
- B9J08_002124: acts upstream of or within, IEA
- B9J08_004369: acts upstream of or within, IEA
- B9J08_005412: acts upstream of or within, IEA

GO term: negative regulation of cytoplasmic translational initiation in response to stress
Any process that stops, prevents or reduces the rate of cytoplasmic translation initiation as a result of a stimulus indicating the organism is under stress.
Identifier: GO:1990625
Parent terms: is a negative regulation of translation in response to stress; is a negative regulation of translational initiation in response to stress; is a negative regulation of cytoplasmic translational initiation; is a regulation of cytoplasmic translational initiation in response to stress
